Organism: Danio rerio
Source: Gene Ontology annotations
Aspect: molecular function
Evidence codes: IBA biological aspect of ancestor

Genes annotated directly (1):
- ndufab1b (NADH:ubiquinone oxidoreductase subunit AB1b): enables, IBA

GO term: acyl carrier activity
Binding an acyl group and presenting it for processing or offloading to a cognate enzyme. Covalently binds the acyl group via a phosphopantetheine prosthetic group and mediates protein-protein interactions with the enzyme conferring specificity. The acyl carrier protein (ACP) presents substrates to enzymes involved in fatty acid biosynthesis or in polyketide secondary metabolite biosynthesis.
Identifier: GO:0000036
Synonyms: ACP phosphopantetheine attachment site binding involved in fatty acid biosynthetic process
Parent terms: is a ACP phosphopantetheine attachment site binding; is a phosphopantetheine-dependent carrier activity
